Set: challenges
Species: Homo sapiens
Database: Harmonizome dataset GeneRIF Biological Term Annotations
Set type: biological term
Association: gene-biological term associations from literature-supported statements describing functions of genes
Measurement: association by literature curation

Genes (34):
- RBP4 (retinol binding protein 4)
- TSPO (translocator protein)
- TREM1 (triggering receptor expressed on myeloid cells 1)
- VDAC1 (voltage dependent anion channel 1)
- ATP7A (ATPase copper transporting alpha)
- TNF (tumor necrosis factor)
- APEX1 (apurinic/apyrimidinic endodeoxyribonuclease 1)
- MDM2 (MDM2 proto-oncogene)
- MAD2L1 (mitotic arrest deficient 2 like 1)
- YBX1 (Y-box binding protein 1)
- CLTRN (collectrin, amino acid transport regulator)
- MAPK8 (mitogen-activated protein kinase 8)
- GSK3B (glycogen synthase kinase 3 beta)
- CXCR4 (C-X-C motif chemokine receptor 4)
- AQP1 (aquaporin 1 (Colton blood group))
- TNFSF10 (TNF superfamily member 10)
- DGKE (diacylglycerol kinase epsilon)
- CPSF6 (cleavage and polyadenylation specific factor 6)
- ACKR3 (atypical chemokine receptor 3)
- TRD (T cell receptor delta locus)
- IGHE (immunoglobulin heavy constant epsilon)
- NOD2 (nucleotide binding oligomerization domain containing 2)
- GNAI1 (G protein subunit alpha i1)
- FMR1 (fragile X messenger ribonucleoprotein 1)
- SUMO4 (small ubiquitin like modifier 4)
- MSH2 (mutS homolog 2)
- NFKB1 (nuclear factor kappa B subunit 1)
- CXCL12 (C-X-C motif chemokine ligand 12)
- GSTM1 (glutathione S-transferase mu 1)
- STK11 (serine/threonine kinase 11)
- NPY (neuropeptide Y)
- CCL5 (C-C motif chemokine ligand 5)
- MAD1L1 (mitotic arrest deficient 1 like 1)
- GPSM1 (G protein signaling modulator 1)
